# delta14-sterol reductase activity (GO:0050613)

Organism: Mus musculus
Source: miEAA, GO Annotations indirect mature

microRNAs (1):
mmu-miR-382-5p
